# positive regulation of Notch signaling pathway (GO:0045747)

Organism: Mus musculus
Source: miEAA, GO Annotations indirect mature

microRNAs (117):
mmu-let-7b-5p, mmu-miR-106a-5p, mmu-miR-106b-5p, mmu-miR-1191a, mmu-miR-1192, mmu-miR-1197-3p, mmu-miR-1199-5p, mmu-miR-124-3p, mmu-miR-124-5p, mmu-miR-125a-5p, mmu-miR-125b-5p, mmu-miR-129-5p, mmu-miR-129b-5p, mmu-miR-130a-3p, mmu-miR-134-5p, mmu-miR-136-5p, mmu-miR-138-5p, mmu-miR-139-5p, mmu-miR-141-3p, mmu-miR-142a-3p, mmu-miR-145a-5p, mmu-miR-146a-3p, mmu-miR-146a-5p, mmu-miR-146b-5p, mmu-miR-148a-3p,
mmu-miR-149-5p, mmu-miR-155-5p, mmu-miR-15a-5p, mmu-miR-16-5p, mmu-miR-17-5p, mmu-miR-181a-5p, mmu-miR-185-5p, mmu-miR-1896, mmu-miR-1905, mmu-miR-1929-5p, mmu-miR-1934-5p, mmu-miR-193b-3p, mmu-miR-1943-5p, mmu-miR-1948-3p, mmu-miR-1953, mmu-miR-1958, mmu-miR-199a-5p, mmu-miR-199b-3p, mmu-miR-19b-3p, mmu-miR-1a-3p, mmu-miR-200a-3p, mmu-miR-200c-3p, mmu-miR-203-3p, mmu-miR-206-3p, mmu-miR-20a-5p,
mmu-miR-2136, mmu-miR-219a-5p, mmu-miR-21a-5p, mmu-miR-221-3p, mmu-miR-222-3p, mmu-miR-223-3p, mmu-miR-23a-3p, mmu-miR-23b-3p, mmu-miR-24-3p, mmu-miR-26a-5p, mmu-miR-297a-5p, mmu-miR-29b-3p, mmu-miR-301b-3p, mmu-miR-3061-3p, mmu-miR-3075-5p, mmu-miR-3087-3p, mmu-miR-3098-5p, mmu-miR-31-5p, mmu-miR-324-3p, mmu-miR-329-3p, mmu-miR-335-3p, mmu-miR-337-3p, mmu-miR-340-5p, mmu-miR-345-5p, mmu-miR-3471,
mmu-miR-3473a, mmu-miR-34a-3p, mmu-miR-34a-5p, mmu-miR-34b-5p, mmu-miR-34c-5p, mmu-miR-362-3p, mmu-miR-374b-5p, mmu-miR-375-3p, mmu-miR-376b-3p, mmu-miR-380-3p, mmu-miR-3966, mmu-miR-421-3p, mmu-miR-425-5p, mmu-miR-466d-5p, mmu-miR-466f-3p, mmu-miR-466i-3p, mmu-miR-466i-5p, mmu-miR-466k, mmu-miR-466l-5p, mmu-miR-466m-3p, mmu-miR-466o-3p, mmu-miR-466q, mmu-miR-495-3p, mmu-miR-497a-5p, mmu-miR-500-3p,
mmu-miR-501-3p, mmu-miR-5125, mmu-miR-541-5p, mmu-miR-543-3p, mmu-miR-544-3p, mmu-miR-694, mmu-miR-6951-3p, mmu-miR-709, mmu-miR-7116-3p, mmu-miR-767, mmu-miR-770-5p, mmu-miR-7b-5p, mmu-miR-882, mmu-miR-9-5p, mmu-miR-92a-3p, mmu-miR-93-5p, mmu-miR-98-5p
